# mesenchymal cell proliferation

Organism: Gallus gallus
Source: Gene Ontology annotations
Aspect: biological process
Evidence codes: IEA electronic annotation

The multiplication or reproduction of cells, resulting in the expansion of a mesenchymal cell population. A mesenchymal cell is a cell that normally gives rise to other cells that are organized as three-dimensional masses, rather than sheets.

Genes annotated directly (2):
- FGF4 (fibroblast growth factor 4): involved in, IEA
- MSX1 (msh homeobox 1): involved in, IEA

Further genes annotated to more specific terms (6):
BMP2 BMP7 GPC3 OSR1 SHH TBX2

Identifier: GO:0010463
Parent terms: is a cell population proliferation
Child terms with annotated genes: mesenchymal cell proliferation involved in lung development (1); kidney mesenchymal cell proliferation (2); mesenchymal cell proliferation involved in ureteric bud development (2); metanephric cap mesenchymal cell proliferation involved in metanephros development (1)
